Organism: Xenopus laevis
Source: Alliance of Genome Resources disease annotations
Evidence codes: IEA electronic annotation

Associated genes (1):
- orc1.L (origin recognition complex subunit 1 L homeolog): implicated via orthology, IEA based on ORC1 (Hsa)

Disease: Meier-Gorlin syndrome 1
A Meier-Gorlin syndrome that has material basis in homozygous or compound heterozygous mutation in the ORC1 gene on chromosome 1p32.
Identifier: DOID:0080512
Synonyms: MGORS1; ORC1-related condition
Parent terms: is a autosomal recessive disease; is a Meier-Gorlin syndrome
